# long QT syndrome 3

Organism: Xenopus laevis
Source: Alliance of Genome Resources disease annotations
Evidence codes: IEA electronic annotation

A long QT syndrome that has material basis in dominant inheritance of mutation in the SCN5A gene on chromosome 3p22.2.

Associated genes (2):
- scn5a.S (sodium channel, voltage gated, type V alpha subunit S homeolog): implicated via orthology, IEA based on SCN5A (Hsa)
- scn5a.L (sodium channel, voltage gated, type V alpha subunit L homeolog): implicated via orthology, IEA based on SCN5A (Hsa)

Identifier: DOID:0110646
Synonyms: Long QT Syndrome Type 3; LQT3
Parent terms: is a autosomal dominant disease; is a digenic disease; is a long QT syndrome
